Phenotype: blood vessel endothelial cell
Species: Danio rerio
Database: ZFIN single-gene phenotypes, by affected structure or process
Identifier: ZFA:0009036
Synonyms: blood vessel endothelial cells
Parent terms: is a anatomical entity; is a squamous epithelial cell; is a endothelial cell; part of blood vessel endothelium
Child terms with annotated genes: endothelial tip cell (14)
Aspect: zebrafish anatomy

Genes whose perturbation gives this phenotype (30):
- ets1 (ETS proto-oncogene 1, transcription factor): (increased distribution) ets1<ci14/ci14>; s843Tg ZDB-PUB-200708-10; (apoptotic process increased process quality) ets1<ci14/ci14>; s843Tg ZDB-PUB-200708-10
- flt1 (fms related receptor tyrosine kinase 1): (increased amount) y1Tg + MO3-flt1 ZDB-PUB-110518-42
- lmo2 (LIM domain only 2 (rhombotin-like 1)): (accumulation intersegmental vessel) y1Tg + MO2-lmo2 ZDB-PUB-170805-4; (decreased amount) lmo2<zf3558/zf3558>; y171Tg/y171Tg; y1Tg/y1Tg ZDB-PUB-210801-2
- min: (decreased amount) min<s202/s202>; s843Tg ZDB-PUB-070614-17
- dll4 (delta like canonical Notch ligand 4): (increased amount) WT + MO3-dll4 ZDB-PUB-070210-29; (cell division increased duration) ubs1Tg + MO1-dll4 ZDB-PUB-190613-12
- birc2 (baculoviral IAP repeat containing 2): (apoptotic) birc2<s805/s805> ZDB-PUB-071016-8
- ccm2 (CCM2 scaffold protein): (cell-cell junction decreased length) WT + MO1-ccm2 ZDB-PUB-090123-10
- egfl7 (EGF like domain multiple 7): (bicellular tight junction mislocalised) s843Tg + MO1-egfl7 ZDB-PUB-080226-10; (bicellular tight junction increased amount) s843Tg + MO1-egfl7 ZDB-PUB-080226-10; (mislocalised) WT + MO1-egfl7 ZDB-PUB-080309-21
- msna (moesin a): (adherens junction physical object quality) y1Tg + MO1-msna ZDB-PUB-100826-21
- ptprb (protein tyrosine phosphatase receptor type b): (has fewer parts of type blood vessel endothelial cell cell-cell junction) AB + MO2-ptprb ZDB-PUB-121221-13; (has fewer parts of type blood vessel endothelial cell cell-cell junction) AB + MO3-ptprb + MO4-tp53 ZDB-PUB-121221-13; (adherens junction immature) AB + MO3-ptprb + MO4-tp53 ZDB-PUB-121221-13; 2 more
- stab1 (stabilin 1): (receptor-mediated endocytosis involved in cholesterol transport decreased process quality) stab1<ibl3/ibl3> (AB/TL) ZDB-PUB-220306-4
- ubiad1 (UbiA prenyltransferase domain containing 1): (apoptotic process increased occurrence) ubiad1<s587a/s587a>; s843Tg ZDB-PUB-130410-15; (nucleus decreased amount) s896Tg; y7Tg + MO1-ubiad1 ZDB-PUB-130410-15; (nucleus fragmented) s896Tg; y7Tg + MO1-ubiad1 ZDB-PUB-130410-15; 2 more
- cxcr4a (C-X-C motif chemokine receptor 4a): (mislocalised) cxcr4a<um20/um20>; la116Tg ZDB-PUB-091023-4
- cds2 (CDP-diacylglycerol synthase (phosphatidate cytidylyltransferase) 2): (decreased amount) y1Tg + MO2-cds2 ZDB-PUB-120601-4
- vegfaa (vascular endothelial growth factor Aa): (decreased amount) y1Tg + MO3-vegfaa ZDB-PUB-120601-4
- cep41 (centrosomal protein 41): (cilium physical object quality) cep41<skk1/skk1>; s843Tg ZDB-PUB-191231-25; (cilium physical object quality) s843Tg + MO1-cep41 ZDB-PUB-191231-25
- stab2 (stabilin 2): (receptor-mediated endocytosis involved in cholesterol transport decreased process quality) stab2<ibl2/ibl2> (AB/TL) ZDB-PUB-220306-4
- med14 (mediator complex subunit 14): (decreased amount) med14<s231/s231>; s843Tg ZDB-PUB-070614-17
- slc39a5 (solute carrier family 39 member 5): (filopodium decreased amount) cz3325Tg; is5Tg + MO1-slc39a5 ZDB-PUB-201022-4; (filopodium increased amount) cz3325Tg; is5Tg + MO1-slc39a5 ZDB-PUB-201022-4; (filopodium decreased amount) slc39a5<zju30/zju30>; y1Tg ZDB-PUB-201022-4
- tln1 (talin 1): (regulation of actin filament organization decreased process quality) tln1<uq1al/uq1al>; uq3alTg ZDB-PUB-221101-11; (focal adhesion assembly decreased process quality) tln1<uq1al/uq1al>; uq2alTg ZDB-PUB-221101-11
- prdm16 (PR domain containing 16): (nitric oxide biosynthetic process decreased process quality) y171Tg; y1Tg + MO5-prdm16 + MO6-prdm16 ZDB-PUB-210801-2; (decreased amount) y171Tg; y1Tg + MO5-prdm16 + MO6-prdm16 ZDB-PUB-210801-2
- arhgef7b (Rho guanine nucleotide exchange factor 7b): (cytoplasm decreased thickness) arhgef7b<m292/m292> (IND) ZDB-PUB-070629-9
- krit1 (KRIT1 ankyrin repeat containing): (decreased amount) krit1<ty219c/ty219c> (AB) ZDB-PUB-110524-15
- itga2b (integrin subunit alpha 2b): (decreased amount) y7Tg + MO4-itga2b ZDB-PUB-090828-16
- cdh5 (cadherin 5): (cell-cell junction decreased distribution) cdh5<ubs25/ubs25> ZDB-PUB-190117-8; (cell-cell junction decreased amount) cdh5<ubs25/ubs25> ZDB-PUB-190117-8
- peak1 (pseudopodium-enriched atypical kinase 1): (endothelial cell migration disrupted) y7Tg + MO1-peak1 ZDB-PUB-180607-5
- snrkb (SNF related kinase b): (decreased amount) WT + MO1-snrkb ZDB-PUB-080902-5
- npas4l (neuronal PAS domain protein 4 like): (decreased amount) npas4l<sm0/sm0> ZDB-PUB-111205-10; (decreased amount) npas4l<s5/s5>; s843Tg ZDB-PUB-070614-17; (decreased amount) npas4l<s5/s5> ZDB-PUB-111205-10
- etsrp (ETS1-related protein): (increased distribution) etsrp<y11/y11>; s843Tg ZDB-PUB-200708-10; (decreased amount) etsrp<s635/s635>; s843Tg ZDB-PUB-070614-17; (apoptotic process increased process quality) etsrp<y11/y11>; s843Tg ZDB-PUB-200708-10
- cad (carbamoyl-phosphate synthetase 2, aspartate transcarbamylase, and dihydroorotase): (increased amount) cad<hu10125/hu10125>; y7Tg ZDB-PUB-141009-4

Further genes annotated to more specific terms (13):
- yjefn3 (YjeF N-terminal domain containing 3)
- tmem33 (transmembrane protein 33)
- thsd7aa (thrombospondin, type I, domain containing 7Aa)
- rab5c (RAB5C, member RAS oncogene family)
- uxt (ubiquitously-expressed, prefoldin-like chaperone)
- mir-ntu1
- kdrl (kinase insert domain receptor like)
- aplnrb (apelin receptor b)
- plekhg5a (pleckstrin homology domain containing, family G (with RhoGef domain) member 5a)
- amot (angiomotin)
- egfl6 (EGF like domain multiple 6)
- nostrin (nitric oxide synthase trafficking)
- tm4sf1 (transmembrane 4 L six family member 1)
